Foveolar cells
Mus musculus, PanglaoDB

Organ: GI tract
Germ layer: Endoderm

Canonical markers (7):
- Akr1b10 (aldo-keto reductase family 1, member B10)
- Cldn18 (claudin 18)
- Il33 (interleukin 33)
- Krt20 (keratin 20)
- Lgals4 (lectin, galactose binding, soluble 4)
- Muc5ac (mucin 5, subtypes A and C, tracheobronchial/gastric)
- Tff1 (trefoil factor 1)

Other markers (17):
Anxa10 Clps Foxq1 Gkn1 Gkn2 Gsdma2 Gsta1 Lgals2 Muc1 Pgc Pla2g1b Psca Ptgr1 Sprr2a1 Sprr2a3 Sult1c2 Tff2
